Relations of Homo sapiens EPC1 in curated interaction databases, through Pathway Commons

EPC1 interacts with ACTB (IntAct/BioGRID/HPRD) [PMID 12963728, 14966270, 27153538]; ACTL6A (IntAct/BioGRID/HPRD) [PMID 12963728, 14966270, 15647280, 16230350, 27153538]; ACTR5 (HPRD) [PMID 16230350]; ACTR6 (IntAct/HPRD) [PMID 15647280, 16230350, 24463511]; ACTR8 (HPRD) [PMID 16230350]; ANP32E (IntAct) [PMID 24463511]; AR (BioGRID) [PMID 33640491]; BRD8 (IntAct/BioGRID/HPRD) [PMID 12963728, 14966270, 15647280, 16230350, 24463511, 27153538 and 2 more]; CEP63 (IntAct) [PMID 31413325]; CHRM5 (IntAct/BioGRID) [PMID 28298427]; CSGALNACT1 (BioGRID) [PMID 33961781]; DMAP1 (IntAct/BioGRID/HPRD) [PMID 12963728, 14966270, 15647280, 16230350, 20946988, 24463511 and 3 more]; E2F1 (BIND/IntAct/BioGRID) [PMID 12808131, 35140242]; E2F6 (BioGRID/HPRD) [PMID 15536069, 23082233]; EED (BioGRID) [PMID 15536069]; ELF1 (IntAct/BioGRID) [PMID 35140242]; ELF2 (IntAct/BioGRID) [PMID 35140242]; ELF4 (IntAct/BioGRID) [PMID 35140242]; EP400 (IntAct/BioGRID/HPRD) [PMID 12963728, 14966270, 15647280, 16230350, 24463511, 27153538 and 1 more]; EPC2 (IntAct/HPRD) [PMID 14966270, 15647280, 24463511]; ESR2 (BioGRID) [PMID 29509190]; EXOC1 (IntAct) [PMID 31413325]; EZH2 (BioGRID/HPRD) [PMID 15536069]; FOXO6 (IntAct/BioGRID) [PMID 25609649]; FOXR1 (IntAct/BioGRID) [PMID 25609649, 26186194, 28514442, 33961781].
EPC1 interacts with FOXR2 (IntAct/BioGRID) [PMID 26186194, 28514442, 33961781]; H2AZ1 (IntAct/BioGRID) [PMID 22467210, 24463511, 27153538, 33961781]; H2BC1 (IntAct/BioGRID) [PMID 26186194, 28514442, 33961781]; H2BC10 (IntAct/BioGRID) [PMID 24463511, 33961781]; H2BC26 (BioGRID) [PMID 33961781]; H2BC4 (IntAct/BioGRID) [PMID 24463511, 33961781]; H2BC6 (IntAct/BioGRID) [PMID 24463511, 33961781]; H2BC7 (IntAct/BioGRID) [PMID 24463511, 33961781]; H2BC8 (IntAct/BioGRID) [PMID 24463511, 33961781]; H3C1 (IntAct) [PMID 24463511]; H3C10 (IntAct) [PMID 24463511]; H3C11 (IntAct) [PMID 24463511]; H3C12 (IntAct) [PMID 24463511]; H3C2 (IntAct) [PMID 24463511]; H3C3 (IntAct) [PMID 24463511]; H3C4 (IntAct) [PMID 24463511]; H3C6 (IntAct) [PMID 24463511]; H3C7 (IntAct) [PMID 24463511]; H3C8 (IntAct) [PMID 24463511]; H4C1 (IntAct/BioGRID) [PMID 24463511, 30804502]; H4C11 (IntAct/BioGRID) [PMID 24463511, 30804502]; H4C12 (IntAct/BioGRID) [PMID 24463511, 30804502]; H4C13 (IntAct/BioGRID) [PMID 24463511, 30804502]; H4C14 (IntAct/BioGRID) [PMID 24463511, 30804502]; H4C15 (IntAct/BioGRID) [PMID 24463511, 30804502].
EPC1 interacts with H4C16 (IntAct/BioGRID) [PMID 24463511, 30804502]; H4C2 (IntAct/BioGRID) [PMID 24463511, 30804502]; H4C3 (IntAct/BioGRID) [PMID 24463511, 30804502]; H4C4 (IntAct/BioGRID) [PMID 24463511, 30804502]; H4C5 (IntAct/BioGRID) [PMID 24463511, 30804502]; H4C6 (IntAct/BioGRID) [PMID 24463511, 30804502]; H4C8 (IntAct/BioGRID) [PMID 24463511, 30804502]; H4C9 (IntAct/BioGRID) [PMID 24463511, 30804502]; HNF1B (IntAct/BioGRID) [PMID 35140242]; HNF4A (IntAct/BioGRID) [PMID 35140242]; HNRNPH1 (BioGRID) [PMID 35271311]; HOPX (BioGRID) [PMID 17192267]; HSPA1A (HPRD) [PMID 12963728]; HSPA1B (HPRD) [PMID 12963728]; ING3 (IntAct/BioGRID/HPRD) [PMID 12963728, 14966270, 15647280, 16230350, 16387653, 24463511 and 3 more]; ING5 (BioGRID) [PMID 33961781]; INO80B (HPRD) [PMID 16230350]; INO80C (HPRD) [PMID 16230350]; INO80E (HPRD) [PMID 16230350]; IPO9 (IntAct) [PMID 24463511]; JAZF1 (IntAct/BioGRID) [PMID 31281901, 33961781, 35016035]; KAT5 (IntAct/BioGRID/HPRD) [PMID 12963728, 14966270, 15647280, 16230350, 20946988, 24463511 and 7 more]; KAT7 (BioGRID) [PMID 27270040]; KDM5C (BioGRID) [PMID 33961781]; KLF12 (IntAct/BioGRID) [PMID 35140242].
EPC1 interacts with KLF15 (IntAct/BioGRID) [PMID 35140242]; KLF16 (IntAct/BioGRID) [PMID 35140242]; KLF3 (IntAct/BioGRID) [PMID 35140242]; KLF5 (IntAct/BioGRID) [PMID 35140242]; KLF6 (IntAct/BioGRID) [PMID 35016035, 35140242]; KLF8 (IntAct/BioGRID) [PMID 35140242]; KPNA1 (BioGRID) [PMID 33961781]; KRT15 (IntAct/BioGRID) [PMID 25416956]; MAX (BIND/BioGRID) [PMID 12808131, 29028833, 33961781]; MBTD1 (IntAct/BioGRID) [PMID 27153538, 35705031]; MEAF6 (IntAct/BioGRID/HPRD) [PMID 12963728, 14966270, 15647280, 16230350, 27153538, 28514442 and 2 more]; MED23 (IntAct/BioGRID) [PMID 25281560]; MORF4L1 (IntAct/BioGRID/HPRD) [PMID 12963728, 14966270, 15647280, 16230350, 17573780, 20332121 and 5 more]; MORF4L2 (IntAct/BioGRID/HPRD) [PMID 12963728, 15647280, 16230350, 17573780, 20332121, 24463511 and 3 more]; MRGBP (IntAct/BioGRID/HPRD) [PMID 12963728, 15647280, 16230350, 17573780, 24463511, 27153538 and 2 more]; MYC (BIND/IntAct/BioGRID) [PMID 12808131, 20946988, 21150319, 30415952, 35140242]; MYCL (IntAct/BioGRID) [PMID 28514442, 29028833, 33961781]; NAP1L1 (IntAct) [PMID 24463511]; NFRKB (HPRD) [PMID 16230350]; NUP43 (BioGRID) [PMID 37689310]; PARP1 (IntAct) [PMID 24463511]; PLAC1 (IntAct/BioGRID) [PMID 26186194, 28514442, 33961781]; PPP2CA (BioGRID) [PMID 29028833]; PRKDC (IntAct) [PMID 24463511]; RAMP2 (HPRD) [PMID 16230350].
EPC1 interacts with RINT1 (IntAct/BioGRID) [PMID 25416956, 31515488]; RPSA (IntAct) [PMID 27153538]; RUVBL1 (IntAct/BioGRID/HPRD) [PMID 12963728, 14966270, 15647280, 16230350, 24463511, 27153538 and 2 more]; RUVBL2 (IntAct/BioGRID/HPRD) [PMID 12963728, 14966270, 15647280, 16230350, 24463511, 27153538 and 3 more]; SLC16A11 (IntAct) [PMID 28666119]; SP7 (IntAct/BioGRID) [PMID 35140242]; SRCAP (IntAct/HPRD) [PMID 15647280, 16230350, 24463511]; SRF (BioGRID) [PMID 19359245]; SSRP1 (IntAct) [PMID 24463511]; SUPT16H (IntAct) [PMID 24463511]; SYCE1L (BioGRID) [PMID 32296183]; TAF1 (BIND) [PMID 12808131]; TFDP1 (HPRD) [PMID 15536069]; TRIM27 (BioGRID/HPRD) [PMID 10976108]; TROAP (HPRD) [PMID 16230350]; TRRAP (IntAct/BioGRID/HPRD) [PMID 12963728, 14966270, 15647280, 16230350, 24463511, 26496610 and 2 more]; VPS72 (IntAct/BioGRID/HPRD) [PMID 15647280, 16230350, 24463511, 27153538, 29028833]; XRCC5 (IntAct) [PMID 24463511]; XRCC6 (IntAct) [PMID 24463511]; YEATS4 (IntAct/BioGRID/HPRD) [PMID 12963728, 14966270, 15647280, 16230350, 24463511, 26186194 and 4 more]; YIF1A (HPRD) [PMID 12963728]; ZNHIT1 (IntAct/HPRD) [PMID 15647280, 16230350, 24463511].
EPC1 is in a complex with ACTB (IntAct) [PMID 12963728, 14681455, 14966270, 15647280, 27153538]; ACTL6A (IntAct/CORUM) [PMID 12963728, 14681455, 14966270, 15647280, 16387653, 27153538]; BRD8 (IntAct/CORUM) [PMID 12963728, 14681455, 14966270, 15647280, 16387653, 27153538]; DMAP1 (IntAct/CORUM) [PMID 12963728, 14681455, 14966270, 15647280, 16387653, 27153538]; EP400 (IntAct/CORUM) [PMID 12963728, 14681455, 14966270, 15647280, 16387653, 27153538]; EPC2 (IntAct/CORUM) [PMID 12963728, 14681455, 14966270, 15647280, 16387653, 27153538]; ING3 (IntAct/CORUM) [PMID 12963728, 14681455, 14966270, 15647280, 16387653, 27153538]; KAT5 (IntAct/CORUM) [PMID 12963728, 14681455, 14966270, 15647280, 16387653, 27153538]; MBTD1 (IntAct) [PMID 12963728, 14681455, 14966270, 15647280, 27153538]; MEAF6 (IntAct/CORUM) [PMID 12963728, 14681455, 14966270, 15647280, 16387653, 27153538]; MORF4L1 (IntAct/CORUM) [PMID 12963728, 14681455, 14966270, 15647280, 16387653, 27153538]; MORF4L2 (IntAct/CORUM) [PMID 12963728, 14681455, 14966270, 15647280, 27153538]; MRGBP (IntAct/CORUM) [PMID 12963728, 14681455, 14966270, 15647280, 27153538]; RUVBL1 (IntAct/CORUM) [PMID 12963728, 14681455, 14966270, 15647280, 16387653, 27153538]; RUVBL2 (IntAct/CORUM) [PMID 12963728, 14681455, 14966270, 15647280, 16387653, 27153538]; SRCAP (CORUM) [PMID 14966270]; TRRAP (IntAct/CORUM) [PMID 12963728, 14681455, 14966270, 15647280, 16387653, 27153538]; VPS72 (IntAct/CORUM) [PMID 12963728, 14681455, 14966270, 15647280, 27153538]; YEATS4 (IntAct/CORUM) [PMID 12963728, 14681455, 14966270, 15647280, 16387653, 27153538].